Relations of Homo sapiens DAAM1 in curated interaction databases, through Pathway Commons

DAAM1 interacts with ACTB (BioGRID) [PMID 34079125]; AMBP (IntAct/BioGRID) [PMID 21988832]; ARHGEF11 (IntAct) [PMID 22632972]; ARHGEF19 (IntAct) [PMID 18256687]; ARMC6 (IntAct/BioGRID) [PMID 28514442, 33961781]; ATP6V1H (BioGRID) [PMID 33961781]; B3GALT4 (IntAct/BioGRID) [PMID 21988832]; C1orf198 (BioGRID) [PMID 33961781]; C1orf74 (BioGRID) [PMID 33961781]; CBX5 (IntAct) [PMID 21888893]; CD9 (IntAct) [PMID 23289620]; CDC42 (BioGRID) [PMID 31871319]; CDH1 (BioGRID) [PMID 25468996]; CFTR (IntAct/BioGRID) [PMID 26618866, 36012204]; CIMAP3 (IntAct/BioGRID) [PMID 26186194, 28514442, 33961781]; CPQ (BioGRID) [PMID 33961781]; CSK (IntAct) [PMID 16630611]; DDX39A (BioGRID) [PMID 32393512]; DNAJC5 (BioGRID) [PMID 33957083]; DVL1 (IntAct/HPRD) [PMID 11779461, 22705156]; DVL2 (HPRD) [PMID 11779461]; ESR1 (IntAct/BioGRID) [PMID 31527615]; ESR2 (BioGRID) [PMID 29509190]; FBXL14 (IntAct/BioGRID) [PMID 28514442, 33961781]; FBXL16 (IntAct/BioGRID) [PMID 28514442, 33961781].
DAAM1 interacts with FNBP1 (IntAct) [PMID 16630611]; FNBP1L (IntAct) [PMID 16630611]; GNAZ (IntAct/BioGRID) [PMID 26186194, 28514442, 33961781]; GPN3 (IntAct/BioGRID) [PMID 26186194, 28514442, 33961781]; GPR12 (BioGRID) [PMID 33961781]; HNRNPL (BioGRID) [PMID 28611215]; HSP90B1 (IntAct/BioGRID) [PMID 30021884]; INTU (IntAct) [PMID 26644512]; KCNK3 (IntAct) [PMID 36012204]; KIF14 (BioGRID) [PMID 31586073]; MAP3K7 (BioGRID) [PMID 21903422]; MME (IntAct) [PMID 23289620]; NPHP4 (IntAct) [PMID 26644512]; PRPF40A (IntAct/BioGRID) [PMID 15231748]; RAC1 (BioGRID) [PMID 31871319]; RAC2 (BioGRID) [PMID 31871319]; RAC3 (BioGRID) [PMID 31871319]; RANBP6 (IntAct/BioGRID) [PMID 28514442, 33961781]; RHOA (IntAct/DIP/BioGRID/HPRD) [PMID 11779461, 18162551, 18218625, 25241761, 28514442, 31871319 and 2 more]; RHOB (IntAct/BioGRID) [PMID 18218625, 31871319]; RHOC (IntAct/BioGRID) [PMID 18218625, 28514442, 31871319, 33961781]; RHOD (IntAct/BioGRID) [PMID 18218625, 26186194, 28514442, 31871319, 33961781]; RHOG (BioGRID) [PMID 31871319]; RHOH (BioGRID) [PMID 31871319]; RHOJ (BioGRID) [PMID 31871319].
DAAM1 interacts with RHOQ (BioGRID) [PMID 31871319]; RHOV (BioGRID) [PMID 31871319]; SAAL1 (BioGRID) [PMID 33961781]; SERHL2 (IntAct/BioGRID) [PMID 28514442, 33961781]; SLC37A3 (IntAct/BioGRID) [PMID 28514442, 33961781]; TMEM185A (BioGRID) [PMID 26186194]; TRIP10 (IntAct) [PMID 16630611]; TUBA4A (IntAct/BioGRID) [PMID 28514442, 33961781]; TUBB (IntAct/BioGRID) [PMID 28514442, 33961781]; VIRMA (BioGRID) [PMID 29507755].